Gene list: Antidepressive Agents
Species: Homo sapiens
Database: Enrichr library PhenGenI Association 2021
Set type: genes mapped to variants associated with a trait
Resource: https://www.ncbi.nlm.nih.gov/gap/phegeni

Genes (112):
LINC02901, GGA1, PSMC1P8, LOC102723888, RNF24, CSMD2, SLC2A5, MAF, LSP1P3, KAZN, SACM1L, HSPE1P20, TSLIG3A, LIMD1-AS1, RAB4A, ATP6V0E1P3, LUZP2, ISCA1P2, NDN, LGALS2, IL11, TMC3, EGFLAM, DAOA-AS1, PWRN2,
MNX1-AS1, RPL21P24, MIR4675, USP44, NTMT1, RTP2, F11-AS1, PTMAP6, FAT1P1, LINC02393, MEX3B, NOL4, RPL7P40, MIR182, C1D, DYNLRB2, CUX1, SLC27A1, ZDHHC14, COL26A1, RORA, MAPRE1P2, LINC00276, DMD, NDC1,
ETAA1, DOCK4, ACSS3, PARVA, ZNF326, PTPRD, BMP7, LOC101927174, RPS26P51, LOC101927795, EIF4A1P1, CSGALNACT1, RPS11P1, GPX1P2, TMEM114, MIR548BA, ERG, BARHL2, SLC4A8, UBE3C, AKTIP, RORC, SPATA20P1, GAPDHP71, NSG2,
ERRFI1, MAGI2, RLIMP3, RNU6-67P, CASC8, AMD1P1, DTWD1, AGBL1, HSP90AB2P, WDFY4, SCN8A, ASXL3, RPL7P45, CASC11, UST, RALYL, RNA5SP244, FOXD2, FHIT, HNRNPA1P4, LAMA1, PURPL, SCML2P1, DPP10, AOX2P,
RNA5SP156, RPL7P13, KLHL13, RASGRP3, RGL1, SLITRK1, CDH8, GPR157, SST, SETP8, PGAM1P5, RPL31P31
